Organism: Homo sapiens
Source: Human Phenotype Ontology gene annotations

Genes with this phenotype in their diseases (12):
- AP2M1 (adaptor related protein complex 2 subunit mu 1): intellectual developmental disorder 60 with seizures (OMIM:618587, 1/4)
- ESCO2 (establishment of sister chromatid cohesion N-acetyltransferase 2): Roberts-SC phocomelia syndrome (OMIM:268300, 5/6)
- FHL1 (four and a half LIM domains 1): Uruguay faciocardiomusculoskeletal syndrome (OMIM:300280, 2/3)
- HBB (hemoglobin subunit beta): Unstable beta globin chain variant disease (ORPHA:231226, very rare); Beta-thalassemia major (ORPHA:231214, occasional)
- MDGA2 (MAM domain containing glycosylphosphatidylinositol anchor 2): developmental and epileptic encephalopathy 122 (OMIM:621608, 1/8)
- PIK3CA (phosphatidylinositol-4,5-bisphosphate 3-kinase catalytic subunit alpha): Congenital infiltrating lipomatosis of the face (ORPHA:583097, frequent); CLOVES syndrome (ORPHA:140944, frequent)
- SIN3A (SIN3 transcription regulator family member A): chromosome 15q24 deletion syndrome (OMIM:613406, 2/11)
- SOBP (sine oculis binding protein homolog): impaired intellectual development, anterior maxillary protrusion, and strabismus (OMIM:613671, 6/7)
- SOX5 (SRY-box transcription factor 5): Developmental and speech delay due to SOX5 deficiency (ORPHA:313892, very frequent)
- WDR26 (WD repeat domain 26): Intellectual disability-seizures-abnormal gait-facial dysmorphism syndrome (ORPHA:513456, very frequent); Skraban-Deardorff syndrome (OMIM:617616, 13/15)
- ZBTB11 (zinc finger and BTB domain containing 11): intellectual developmental disorder, autosomal recessive 69 (OMIM:618383)
- ZNF668 (zinc finger protein 668): neurodevelopmental disorder with poor growth, large ears, and dysmorphic facies (OMIM:620194, 2/3)

Phenotype: Hyperplasia of the maxilla
Abnormally increased dimension of the maxilla, especially relative to the mandible, resulting in a malocclusion or malalignment between the upper and lower teeth or in anterior positioning of the nasal base, increased convexity of the face, increased nasolabial angle, or increased width (transverse dimension of the maxilla.
Identifier: HP:0430028
Synonyms: Big maxilla; Big upper jaw; Hyperplasia of upper jaw; Increased size of maxilla; Increased size of upper jaw; Large maxilla
Parent terms: is a Abnormal maxilla morphology
